MITF (melanocyte inducing transcription factor)
Homo sapiens, ChEA3 tissue library, endocrine glands

Content: genes co-expressed with the factor in samples of this tissue

Co-expressed genes (300):
EFCAB14 ENPP4 PALLD LRRC1 KAT2B ATP9A TC2N MAP7 STAT3 HOOK1 DTNB RCBTB1 CNTN4 IL6ST PAM FAM13A STS PTPRG ERBB4 SHROOM3 JAG1 ZMYND11 ZFYVE9 PDE4DIP PSD4
CUX1 MYO5B WDTC1 TRIP12 UBR3 AOPEP FYCO1 KIF1C MBP MFSD6 UNC13B LRP6 VWA8 TJP2 LCA5 RAF1 LIMCH1 SORT1 ARHGAP10 PARD3B ARHGEF12 GPD2 SUN2 TRAPPC10 RETREG1
ANOS1 ARHGEF10L RRM2B ESRRA COBL PDCD6IP ATP2C1 AFDN EIF4E3 SLC44A1 SUN1 CDC50A SVIL LRBA PATJ NBR1 SH3D19 CDH1 PTPN21 ITGAV TBC1D1 TSTD2 CAST MGAT4A ARHGEF5
CMTM4 DMXL1 WWC1 ATP8B1 SOS1 SETD3 DHX40 AMOT MYBPC2 WWC2 MYOF CABIN1 KIAA0232 CEP70 GTF2I IQGAP1 GLS ESRRG CSDE1 OS9 PIK3R1 TCF20 CMTR1 SPEN ELAPOR2
ATP1A1 HIPK3 STEAP3 DENND2D AP3B1 SH3BGRL2 TMTC2 PAWR DDX3X ARFGEF2 SNX18 GLTPD2 TRAPPC9 MYO6 TAB3 DAB2IP FAM168A JADE2 CD59 GALNT11 KCNJ13 SMARCA2 LMTK2 IPO8 SLC12A7
EVC2 MARK2 FBLN1 ZNF41 PLCB1 SPTAN1 MAP3K3 UPF1 MTMR3 SLC6A1 SOD2 TMF1 TDRD7 DMRT2 TMEM131 HERC3 FAM199X YAP1 EPB41L5 PLXNB2 CHD4 HNRNPLL PTPN13 RAB3GAP1 CTNNA1
STXBP5 PHKA1 KTN1 SLIT3 DLG3 PTK2 PDZD8 SLC12A4 SEC23B PALS1 HNRNPUL2-BSCL2 RBL2 SYK RAB15 SCAF11 ZNF664 C6orf89 WDFY3 ALDH3B2 UNC119B SYCP2L ROCK2 MARK1 ATXN1 PCDHGB3
IFT54 PACSIN2 CCDC91 RPS6KA1 ARHGAP44 ANO6 MTMR7 MFN2 SPATA18 RCAN1 TBC1D5 LAMB2 CAB39L NUCB1 TRRAP KLF17P2 RNF38 PPP1CB PHF2 FBXL3 RERE ZDHHC2 NUMA1 RNF217 PTPN23
DENND4C TRAK1 NCOR1 ATE1 LUZP1 PPP1R3B MED28P3 CGNL1 TDRKH MIOS PIGO ARHGAP35 FAM120A DLG2 EXD2 FAM184A ATG16L1 ZNF607 ERAP1 ARHGEF37 HK1 SAP30L PTPRF FMO5 AC013461.1
RAB19 KDM4C RALGAPB AHCYL1 PTH RGP1 CHD6 ZDHHC23 LMBRD2 FAM8A1 NEMP2 USP9X WI2-1896O14.1 PIK3R4 EYA2 GPR88 SLC49A4 ZC3H7B FBXO42 PLCL1 CITED2 HDLBP CFAP97 APPL1 GRHL2
RP4-631H13.6 TMEM61 RHOQ STX17 MPP7 FLNB DNAH11 SCMH1 EIF2AK3 RAPGEF5 SHTN1 EPB41L3 RELCH ATP6AP2 NT5C1B HIPK1 ERCC6 PI4KA STRBP KIF13B SNX19 EFR3A KANSL1L EPHA1 CDC42BPB
RALGPS1 DIAPH1 UTRN TMED10P2 MAP3K2 CYP7B1 DNAJC3 PELI3 RIPK4 ITPR2 ARHGEF11 ZNF837 SIPA1L1 ARHGEF34P ANKRD6 YPEL2 PCDHGB1 SOS2 ANKFY1 SMARCA5 VPS26B PCM1 KDM7A FCHO2 RNF225
